Organism: Homo sapiens
Source: Harmonizome dataset NURSA Protein Complexes
Set type: protein complex
Association: protein-protein complex associations by identification of protein in complex recovered using IP-MS
Measurement: protein complex by immuno-precipitation followed by mass spectrometry

Genes (211):
EEF1A1, RPL7, RRM2, PTBP1, ZBTB21, SF3B1, RAD21, ILF2, KIF23, NUP153, RPS3, H2AC18, EEF1D, RPL8, TGIF1, EIF4A2, LMNA, KIF11, RPS4X, RPL7A, EXOSC6, ANXA2, ANLN, HSPA8, HSPB1,
NOP58, HSPA1B, PPP1CB, HSPA6, RBM25, TARDBP, EWSR1, HSP90B1, C4B, RBM39, EFTUD2, VPS13A, FUS, RPL15, DNM2, MAGED2, ATG7, RAD50, NUDT21, API5, RPL19, CCT3, PDXDC1, INF2, RPS3A,
RFC2, PPP1CC, EIF4A3, DNAJA1, RPS5, RUVBL2, ZFR, HDAC1, SFPQ, RPRD2, HNRNPA1, EPRS1, GEMIN5, RBM14, DHX9, HSP90AB1, DDX3X, CAPRIN1, TRAFD1, GATAD2A, PUF60, YWHAE, ARHGEF2, HNRNPC, VIM,
WAC, FLYWCH2, TOP2A, LRRC57, RPLP0, RBM23, PARP1, DCD, MATR3, PSME3, H1-1, DDB1, HSP90AA1, RFC3, PLOD3, SF3B2, POLR1C, NONO, NSUN5, NUP58, ACTB, RPS4Y1, UBAP2L, RAVER1, RBMX,
DDX5, YBX1, BRIX1, HSPD1, PCBP1, GTF2I, HSPA1L, SF3B3, DDX39A, TAF15, GTF2IRD1, ILF3, CCAR1, U2SURP, PCBP2, NDRG1, WDR82, MTA2, SNRNP200, RPL4, CHERP, HNRNPK, RPL6, KHDRBS1, KIF2C,
G3BP1, ACTC1, CLASP1, HNRNPR, GATAD2B, RPL14, CNN2, RPS7, CENPC, MIDEAS, SNRPA, DDX3Y, NOP56, SCAF8, PNO1, CNOT9, TRIP13, PABPC4, KIF14, FEN1, NPM1, HNRNPU, MAD1L1, PDS5A, DHX15,
DDX21, RPS8, ALYREF, RBMXL1, DSP, DDX17, EEF1G, FHL2, RPS27A, RPS6, RPL3, RCN1, RBM10, HCFC1, DDX46, SRP68, MOB1A, SMARCE1, RIF1, EIF2B4, RPL13, HRNR, IGFBP3, HNRNPA2B1, CDK9,
FNBP4, EIF4A1, DIAPH3, LUC7L, DDX42, WAPL, RPL5, CNOT1, CLASP2, HAUS6, HDLBP, RPS2, YWHAG, HSPA5, SF3A1, RFC5, EBNA1BP2, ZC3H14, WDR5, MED4, NUMA1, RPL10, MYH9, PCMTD1, U2AF1,
RBM6, TUBB, RCOR1, TOP2B, TCOF1, DDIT4, TNXB, HNRNPM, AHNAK, CCAR2, TUBA3E

Set: BL1105 (CENPC1)
